Organism: Homo sapiens
Source: Harmonizome dataset DisGeNET Gene-Disease Associations
Set type: disease
Association: gene-disease associations curated from genetic association studies
Measurement: genetic association by data aggregation from genome-wide association and other genetic association studies

Genes (10):
- DES (desmin)
- DYSF (dysferlin)
- GJB1 (gap junction protein beta 1)
- HINT1 (histidine triad nucleotide binding protein 1)
- KIF1B (kinesin family member 1B)
- LMNA (lamin A/C)
- MAD2L1BP (MAD2L1 binding protein)
- TRPV4 (transient receptor potential cation channel subfamily V member 4)
- TTN (titin)
- WASHC5 (WASH complex subunit 5)

Gene set: Peroneal Muscle Atrophy
Atrophy of the peroneous muscles, peroneus longus (also known as Fibularis longus)' (FMA:22539), Peroneus brevis (also known as fibularis brevis, and Peroneus tertius (also known as fibularis tertius. (Human Phenotype Ontology, HP_0009049)
Link: https://www.disgenet.org/browser/0/1/0/C1389118
